microRNA family: miR-802-5p
Species: Mus musculus
Database: TargetScan Mouse
Method: predicted from conserved seed matches in 3' UTRs; 8mer sites are usually the strongest, then 7mer-m8 and 7mer-A1

Predicted targets whose best site is 7mer-1a (101):
- 2310022B05Rik (RIKEN cDNA 2310022B05 gene)
- Abat (4-aminobutyrate aminotransferase)
- Acvr1 (activin A receptor, type 1)
- Apbb2 (amyloid beta precursor protein binding family B member 2)
- Apc (APC, WNT signaling pathway regulator)
- Arf4 (ARF GTPase 4)
- Arhgef12 (Rho guanine nucleotide exchange factor 12)
- Arvcf (armadillo repeat gene deleted in velocardiofacial syndrome)
- Atxn1 (ataxin 1)
- Bmi1 (Bmi1 proto-oncogene, polycomb ring finger)
- Cacna1i (calcium channel, voltage-dependent, alpha 1I subunit)
- Camsap1 (calmodulin regulated spectrin-associated protein 1)
- Cbl (Cbl proto-oncogene)
- Ccdc117 (coiled-coil domain containing 117)
- Cds1 (CDP-diacylglycerol synthase 1)
- Cdv3 (carnitine deficiency-associated gene expressed in ventricle 3)
- Chd9 (chromodomain helicase DNA binding protein 9)
- Clcn3 (chloride channel, voltage-sensitive 3)
- Cpeb3 (cytoplasmic polyadenylation element binding protein 3)
- Cpeb4 (cytoplasmic polyadenylation element binding protein 4)
- Crbn (cereblon)
- Crebbp (CREB binding protein)
- Csde1 (cold shock domain containing E1, RNA binding)
- Cux1 (cut-like homeobox 1)
- Cyrib (CYFIP related Rac1 interactor B)
- D430041D05Rik (RIKEN cDNA D430041D05 gene)
- Dcun1d3 (defective in cullin neddylation 1 domain containing 3)
- Ddx3x (DEAD box helicase 3, X-linked)
- Dele1 (DAP3 binding cell death enhancer 1)
- Dscam (DS cell adhesion molecule)
- Edem3 (ER degradation enhancer, mannosidase alpha-like 3)
- Eno4 (enolase 4)
- Epcip (exosomal polycystin 1 interacting protein)
- Epha5 (Eph receptor A5)
- Ephb2 (Eph receptor B2)
- Evi5 (ecotropic viral integration site 5)
- Fat1 (FAT atypical cadherin 1)
- Foxn3 (forkhead box N3)
- Foxp1 (forkhead box P1)
- Fzd5 (frizzled class receptor 5)
- Gabpa (GA repeat binding protein, alpha)
- Gabra4 (gamma-aminobutyric acid type A receptor subunit alpha 4)
- Hipk1 (homeodomain interacting protein kinase 1)
- Hoxd4 (homeobox D4)
- Immt (inner membrane protein, mitochondrial)
- Ipo5 (importin 5)
- Kbtbd3 (kelch repeat and BTB (POZ) domain containing 3)
- Kcna2 (potassium voltage-gated channel, shaker-related subfamily, member 2)
- Kctd16 (potassium channel tetramerisation domain containing 16)
- Mbnl1 (muscleblind like splicing regulator 1)
- Med13l (mediator complex subunit 13-like)
- Mex3b (mex3 RNA binding family member B)
- Mib1 (MIB E3 ubiquitin protein ligase 1)
- Mios (meiosis regulator for oocyte development)
- Mrpl47 (mitochondrial ribosomal protein L47)
- Mylip (myosin regulatory light chain interacting protein)
- Naa11 (N(alpha)-acetyltransferase 11, NatA catalytic subunit)
- Nek9 (NIMA (never in mitosis gene a)-related expressed kinase 9)
- Nova1 (NOVA alternative splicing regulator 1)
- Npas3 (neuronal PAS domain protein 3)
- Nr4a2 (nuclear receptor subfamily 4, group A, member 2)
- Nup153 (nucleoporin 153)
- Onecut2 (one cut domain, family member 2)
- Otud6b (OTU domain containing 6B)
- Paip2 (polyadenylate-binding protein-interacting protein 2)
- Pank1 (pantothenate kinase 1)
- Pgm2l1 (phosphoglucomutase 2-like 1)
- Phactr1 (phosphatase and actin regulator 1)
- Pnpla8 (patatin-like phospholipase domain containing 8)
- Prickle2 (prickle planar cell polarity protein 2)
- Psmd1 (proteasome (prosome, macropain) 26S subunit, non-ATPase, 1)
- Ptpn21 (protein tyrosine phosphatase, non-receptor type 21)
- Ptpre (protein tyrosine phosphatase receptor type E)
- Rab18 (RAB18, member RAS oncogene family)
- Rapgef6 (Rap guanine nucleotide exchange factor (GEF) 6)
- Rel (Rel proto-oncogene, NFKB subunit)
- Rnft1 (ring finger protein, transmembrane 1)
- Rora (RAR-related orphan receptor alpha)
- Rorb (RAR-related orphan receptor beta)
- Selenoi (selenoprotein I)
- Serp1 (stress-associated endoplasmic reticulum protein 1)
- Setd2 (SET domain containing 2)
- Sh2b3 (SH2B adaptor protein 3)
- Slc30a9 (solute carrier family 30 (zinc transporter), member 9)
- Slc33a1 (solute carrier family 33 (acetyl-CoA transporter), member 1)
- Slc72a1 (solute carrier family 71 member 1)
- Smarca5 (SNF2 related chromatin remodeling ATPase 5)
- Smarce1 (SWI/SNF related BAF chromatin remodeling complex subunit E1)
- Snai2 (snail family zinc finger 2)
- Tm9sf3 (transmembrane 9 superfamily member 3)
- Tnr (tenascin R)
- Tob1 (transducer of ErbB-2.1)
- Ube2e2 (ubiquitin-conjugating enzyme E2E 2)
- Ube2f (ubiquitin-conjugating enzyme E2F (putative))
- Ube2h (ubiquitin-conjugating enzyme E2H)
- Ulk4 (unc-51-like kinase 4)
- Ywhae (tyrosine 3-monooxygenase/tryptophan 5-monooxygenase activation protein, epsilon polypeptide)
- Zeb1 (zinc finger E-box binding homeobox 1)
- Zfp644 (zinc finger protein 644)
- Zfr (zinc finger RNA binding protein)
- Zmynd11 (zinc finger, MYND domain containing 11)

Predicted targets whose best site is 7mer-m8 (129):
Ca10, Fbxl20, Hnrnpa3, Aqp6, Pafah1b1, Foxk2, Iqsec1, Map3k2, Lrrtm3, Nfib, Ubn2, Tgfbr3, Stt3b, Klf7, Prox1, Ptch1, Dcbld2, Ube2a, Arid1a, Pex14, Peli2, Hspd1, Agfg1, Zbtb42, Traf3,
Atp8a2, Pcnp, Usp46, Lipg, Gng12, Rbm26, Faim2, Slitrk2, Dipk2a, Ufd1, Caps2, Tshz3, Rc3h1, Fbn2, Heg1, Pcsk5, Scamp1, Rbsn, Ppp3ca, Ctbp2, Rnf217, Dclk1, Mier3, Zfhx3, Nsd1,
Fam149b, Nr3c2, Gucy1a2, Tmem25, Mbnl2, Nkrf, 2310057M21Rik, Lsm6, Sox6, Cnst, Syt10, Epm2aip1, Jmjd1c, Cttnbp2nl, Slc2a3, Slc12a2, Neurod1, Entrep2, Pcdh9, Csnk2a2, Zfp597, Peak1, Ran, Stx16, Scg2,
Itgb3bp, Ywhaq, Ppp2ca, Tbc1d23, Trim9, Crkl, Efnb2, Htr1b, Pbrm1, Wdr82, Zfp516, Marcks, Nek4, Krt222, Foxj3, Ccdc6, Zfhx4, Zfp521, Ube2m, Cdh11, Arpc2, H2az1, Depdc1b, Luc7l3, Pde7a,
Tlcd1, Slain1, Bzw1, Zfyve9, Tab3, Qser1, Supt20, Cse1l, Usf3, Pan3, Nr1i3, 4930544G11Rik, Prkab1, Mef2c, Srsf3, Slc35f1, Arid4a, Rhoa, Nav1, Gm53, Nrk, Sass6, Slc30a1, Dctn4, Qki,
Rbm6, Pias2, Pip4k2b, Cept1

Predicted targets whose best site is 8mer (88):
9230109A22Rik, Acaca, Adra2c, Arid2, Arl8b, Arrdc3, Asap1, Atf2, Atp6ap2, Aven, B630019K06Rik, Brd3, Btbd7, Cap2, Ccdc71l, Cdk19, Cltrn, Creg2, Ddx4, Dock4, Eif4a2, Ermp1, Fmo5, Fos, Fxyd2,
Gata4, Glg1, Glul, Gm5784, Gnpnat1, Hibadh, Hic2, Hnf1b, Iho1, Kalrn, Khdrbs1, Kif4, Kmt2a, Lamp3, Lamtor3, Lemd3, Lrrc28, Macir, Mapk10, Matr3, Med13, Mindy2, Msi1, Myo6, Neurl4,
Nmt2, Nsa2, Pkn2, Prorsd1, Psmb5, Psmd2, Rapgef4, Rdh11, Rlim, Rnf20, Saal1, Scd4, Scrt1, Sdc4, Sec11a, Slc25a53, Slc39a9, Slc9a6, Slc9a7, Smtnl2, Sntb2, Soat1, Srek1, Stox2, Strn,
Synpo2, Tardbp, Tbc1d14, Tcf4, Tet3, Tlk2, Tmed9, Tor1b, Trak2, Ugdh, Vma21, Zcchc9, Zmym2
